Gene set: rpl35a
Organism: Homo sapiens
Source: Harmonizome dataset GeneRIF Biological Term Annotations
Set type: biological term
Association: gene-biological term associations from literature-supported statements describing functions of genes
Measurement: association by literature curation
ribosomal protein L35a. Ribosomes, the organelles that catalyze protein synthesis, consist of a small 40S subunit and a large 60S subunit. Together these subunits are composed of 4 RNA species and approximately 80 structurally distinct proteins. This gene encodes a ribosomal protein that is a component of the 60S subunit. The protein belongs to the L35AE family of ribosomal proteins. It is located in the cytoplasm. The rat protein has been shown to bind to both initiator and elongator tRNAs, and thus, it is located at the P site, or P and A sites, of the ribosome. Although this gene was originally mapped to chromosome 18, it has been established that it is located at 3q29-qter. Transcript variants utilizing alternative transcription initiation sites and alternative polyA signals exist. As is typical for genes encoding ribosomal proteins, there are multiple processed pseudogenes of this gene dispersed through the genome. [provided by RefSeq, Jul 2008] (NCBI Entrez Gene Database, 6165)

Genes (5):
- RPL35A (ribosomal protein L35a)
- RPL5 (ribosomal protein L5)
- RPS17 (ribosomal protein S17)
- RPS19 (ribosomal protein S19)
- RPS26 (ribosomal protein S26)
